Organism: Rattus norvegicus
Source: Gene Ontology annotations
Aspect: biological process
Evidence codes: IBA biological aspect of ancestor; IDA direct assay; IEA electronic annotation; ISO sequence orthology; ISS sequence or structural similarity

Genes annotated directly (7):
- Ccl27 (C-C motif chemokine ligand 27): acts upstream of or within, ISO
- Ccl5 (C-C motif chemokine ligand 5): involved in, IDA PMID:10477596; ISO
- Ccr2 (C-C motif chemokine receptor 2): involved in, ISS; ISO
- Oxsr1 (oxidative stress responsive kinase 1): involved in, IBA; ISO
- Stk39 (serine threonine kinase 39): involved in, IBA; IEA; ISO
- Tmem102 (transmembrane protein 102): acts upstream of or within, ISO
- Tnfsf14 (TNF superfamily member 14): acts upstream of or within, ISO

Genes annotated directly: involved in, ISO (7):
- Adam10 (ADAM metallopeptidase domain 10)
- Adam17 (ADAM metallopeptidase domain 17)
- Ccl21 (C-C motif chemokine ligand 21)
- Cxcl13 (C-X-C motif chemokine ligand 13)
- Wnk1 (WNK lysine deficient protein kinase 1)
- Wnt5a (Wnt family member 5A)
- Xcl1 (X-C motif chemokine ligand 1)

GO term: positive regulation of T cell chemotaxis
Any process that increases the rate, frequency or extent of T cell chemotaxis. T cell chemotaxis is the directed movement of a T cell in response to an external stimulus.
Identifier: GO:0010820
Parent terms: is a regulation of T cell chemotaxis; is a positive regulation of lymphocyte chemotaxis; is a positive regulation of T cell migration
Regulates: positively regulates T cell chemotaxis
